regulation of single stranded viral RNA replication via double stranded DNA intermediate
Homo sapiens, Gene Ontology annotations

Any process that modulates the frequency, rate or extent of single stranded viral RNA replication via double stranded DNA intermediate.

Identifier: GO:0045091
Synonyms: regulation of retroviral genome replication
Parent terms: is a regulation of viral genome replication; is a regulation of RNA biosynthetic process
Regulates: regulates single stranded viral RNA replication via double stranded DNA intermediate
Child terms with annotated genes: negative regulation of single stranded viral RNA replication via double stranded DNA intermediate (10); positive regulation of single stranded viral RNA replication via double stranded DNA intermediate (2)
Aspect: biological process
Evidence codes: IDA direct assay

Genes annotated directly (1):
- CXCL8 (C-X-C motif chemokine ligand 8): involved in, IDA PMID:11483765

Further genes annotated to more specific terms (12):
- AICDA (activation induced cytidine deaminase)
- APOBEC3A (apolipoprotein B mRNA editing enzyme catalytic subunit 3A)
- APOBEC3B (apolipoprotein B mRNA editing enzyme catalytic subunit 3B)
- APOBEC3C (apolipoprotein B mRNA editing enzyme catalytic subunit 3C)
- APOBEC3D (apolipoprotein B mRNA editing enzyme catalytic subunit 3D)
- APOBEC3F (apolipoprotein B mRNA editing enzyme catalytic subunit 3F)
- APOBEC3G (apolipoprotein B mRNA editing enzyme catalytic subunit 3G)
- APOBEC3H (apolipoprotein B mRNA editing enzyme catalytic subunit 3H)
- HMGA2 (high mobility group AT-hook 2)
- INPP5K (inositol polyphosphate-5-phosphatase K)
- TOP2A (DNA topoisomerase II alpha)
- TOP2B (DNA topoisomerase II beta)
